# PMC10079688-41467 2023 37633 MOESM7 ESM.xlsx-IP JUN In WT Vs sgJUN cells-Supplementary Data 4 List Of Interactors Of JUN Identified By Label-Free Quantitative Proteomics JUN

Organism: Homo sapiens
Source: Enrichr library Rummagene transcription factors
Set type: gene sets mined from supplementary tables of open-access papers
Resource: https://rummagene.com/

Genes (264):
MRPS23, HNRNPU, JUN, CSRP1, PFN1, EEF2, DHX9, CBFB, EMD, MYL9, MLLT10, ARGLU1, MYO5A, ENO1, STK40, TMPO, ATAD3C, RBM39, HNRNPC, HMG20A, DOT1L, SFPQ, DSG1, RPL11, RPL21,
MYO6, PGK1, ANXA1, MYH9, GPC4, SF3B3, SSRP1, ASH2L, XRCC6, WDR5, CAPZB, CLTC, MPRIP, ATN1, CALD1, DAZAP1, HCFC2, FOSL2, ACTL6A, VAPA, HSP90B2P, LDHB, PHF14, RPL28, XRCC1,
FN1, PPIA, BAG2, DSP, BAZ1B, SUPT16H, MECP2, MLLT6, PARP2, MYL12A, PURA, DNAJC11, KMT2A, CCDC127, RAB10, DSC1, BCL11A, TFAM, HSP90AB3P, DDX5, MYH10, RPN1, CHMP4BP1, BANF1, ATP5F1B,
CASP14, TGM3, RPA3, LIMA1, PRSS3, MATR3, ZNF384, FABP5P3, CNN3, CHMP4B, SEPTIN9, SEPTIN7, CAV1, FOS, DNAJC9, PRSS3P2, HNRNPA2B1, MTX2, YWHAQ, HP1BP3, APLF, RBBP5, VDAC2, RUNX2, TPM3,
PRSS2, PKM, RPA2, VDAC3, PRPF19, HNRNPCL4, HNRNPCL1, MGST3, PIP, P4HB, RPL10A, GPC1, CREB5, ERH, RPA1, LMO7, NUMA1, THY1, RPL34, XPC, ACTN4, HNRNPA3, ILF2, MYL12B, JUP,
ATF2, HSPA9, PHB2, CARD19, PUF60, S100A8, SNRNP200, ACTN1, TUBA1B, LMNB1, UPF1, TOP2A, HSPA8, NONO, HSP90AA1, COP1, RAI14, TAGLN2, DHX15, CEBPB, MYO1B, SRSF7, HSPA5, FOSB, HNRNPM,
ALPL, XRCC5, SMARCA1, IMMT, HNRNPK, RAD23B, CKAP4, MSI2, ATAD3B, MYL6B, SERPINB12, FABP5, RACK1, ADAMTS13, ILF3, PRDX1, HNRNPCL2, SMARCC1, HSP90AB1, RALY, HNRNPD, MYL6, ADAR, EEF1G, VDAC1,
PNKP, PGAM5, DBN1, ALDOA, MACROH2A1, HNRNPH3, LMNA, HNRNPUL1, PARP1, RPL24, RPL14, NEXN, SSBP1, FOSL1, LIG3, JDP2, ATP5F1A, ATAD3A, CAPZA1, RPSA2, ACTR3, RPL35A, ARPC2, TRIM28, ACTG1,
HSP90AA4P, H1-5, TOP1, SAMM50, GANAB, RAN, ATF7, PLEC, RPL23A, MYO1C, TMOD3, CAPZA2, TPM1, NMNAT1, MDH2, MSN, HGS, DDOST, SMARCB1, EIF4A3, RUVBL2, POLDIP3, RPSA, ATF3, RPL12,
HSP90B1, ARG1, NPM1, MAGED1, SMARCC2, SMARCA5, EEF1D, PRSS1, RPL7, RPL4, LMNB2, VIM, ZCCHC17, GAPDH, SUN2, RPL13, DCAF7, LEMD2, SNRPD3, TPM4, RPL18A, CHMP1A, PCBP1, FLNA, YWHAZ,
PITPNM1, MVP, DHX30, DDB1, HSPD1, HNRNPH1, HADHA, GRN, PDIA3, NUDT21, CHCHD3, SYNCRIP, HNRNPF, TPI1

Study: PMC10079688
